Compound: GSK-626616
Species: Homo sapiens
Database: Probes & Drugs

Targets (11):
- CLK2 (CDC like kinase 2): cellular pActivity 7.02
- DYRK1A (dual specificity tyrosine phosphorylation regulated kinase 1A): biochemical pActivity 9.09; cellular pActivity 8.34
- CLK4 (CDC like kinase 4): cellular pActivity 7.85
- DYRK3 (dual specificity tyrosine phosphorylation regulated kinase 3): cellular pActivity 7.64
- DYRK1B (dual specificity tyrosine phosphorylation regulated kinase 1B): cellular pActivity 7.83
- DYRK2 (dual specificity tyrosine phosphorylation regulated kinase 2): cellular pActivity 7.81
- GSK3B (glycogen synthase kinase 3 beta): biochemical pActivity 6.03; cellular pActivity 5.51
- CLK3 (CDC like kinase 3): cellular pActivity 7.03
- CSNK1E (casein kinase 1 epsilon): cellular pActivity 5.75
- CLK1 (CDC like kinase 1): biochemical pActivity 9.4; cellular pActivity 7.78
- DYRK4 (dual specificity tyrosine phosphorylation regulated kinase 4): cellular pActivity 6.97
